Organism: Schizosaccharomyces pombe
Source: Gene Ontology annotations
Aspect: cellular component
Evidence codes: EXP inferred from experiment; IBA biological aspect of ancestor; IDA direct assay

Genes annotated directly (4):
- ain1 (alpha-actinin): is active in, IBA
- cdc8 (tropomyosin): is active in, IBA
- imp2 (F-BAR domain protein Imp2): is active in, EXP PMID:34402513
- mid1 (anillin-related medial ring protein Mid1): is active in, IBA

Shown not to apply (1):
- arc3 (ARP2/3 actin-organizing complex subunit Arc21): is active in, IDA PMID:21449051

Further genes annotated to more specific terms (49):
- act1 (actin)
- adf1 (cofilin)
- bgs4 (cell wall and secondary septum 1,6 branched 1,3-beta-glucan synthase catalytic subunit Bgs4)
- blt1 (ubiquitin domain-like protein Blt1)
- cdc12 (cytokinetic formin Cdc12)
- cdc15 (F-BAR domain protein Cdc15)
- cdc4 (myosin II light chain cdc4)
- cdc42 (Rho family GTPase Cdc42)
- clp1 (Cdc14 family protein phosphatase Clp1)
- crn1 (coronin Crn1)
- cyk3 (cytokinesis protein Cyk3)
- dma1 (mitotic spindle checkpoint ubiquitin ligase Dma1)
- fic1 (contractile ring-membrane anchor Fic1)
- fim1 (fimbrin)
- for3 (formin For3)
- gef1 (RhoGEF for Cdc42 (Gef1))
- gef2 (RhoGEF Gef2)
- hob1 (BAR adaptor protein Hob1)
- kin1 (MARK/PAR-1 kinase Kin1)
- mto1 (gamma tubulin complex linker Mto1)
- myo2 (myosin II heavy chain myo2)
- myo51 (myosin type V)
- myp2 (Myo3-like myosin II heavy chain myp2)
- nak1 (PAK-like kinase Nak1)
- nod1 (protein Nod1)
- paa1 (serine/threonine protein phosphatase PP2A scaffold subunit Paa1)
- par1 (serine/threonine protein phosphatase PP2A regulatory subunit B-56 Par1)
- pck1 (protein kinase C (PKC)-like Pck1)
- pom1 (DYRK family cell polarity protein kinase Pom1)
- pom2 (DYRK family protein kinase Pom2)
- ppb1 (calcium-dependent serine/threonine protein phosphatase calcineurin catalytic subunit Ppb1)
- pxl1 (paxillin-like protein Pxl1)
- rad24 (14-3-3 protein Rad24)
- rga2 (putative Rho-type GTPase-activating protein Rga2)
- rga7 (Rho-type GTPase-activating protein Rga7)
- rgf3 (RhoGEF for Rho1, Rgf3)
- rlc1 (myosin II regulatory light chain Rlc1)
- rng2 (IQ motif containing GTPase activating protein)
- rng3 (UCS-domain protein Rng3)
- rng8 (protein Rng8)
- rng9 (protein Rng9)
- sec8 (exocyst complex subunit Exo4)
- shk1 (PAK-like kinase Shk1)
- sid2 (serine/threonine protein kinase (NDR family) Sid2)
- spa2 (GTPase-activating protein)
- spn1 (septin Spn1)
- spn2 (septin spn2)
- spn3 (mitotic septin Spn3)
- spn4 (septin Spn4)

GO term: actomyosin contractile ring
A cytoskeletal structure composed of actin filaments and myosin that forms beneath the plasma membrane of many cells, including animal cells and yeast cells, in a plane perpendicular to the axis of the spindle, i.e. the cell division plane. In animal cells, the contractile ring is located at the cleavage furrow. In budding fungal cells, e.g. mitotic S. cerevisiae cells, the contractile ring forms at the mother-bud neck before mitosis.
Identifier: GO:0005826
Synonyms: CAR; contractile actomyosin ring
Parent terms: is a contractile ring; part of cortical actin cytoskeleton; part of cell division site
Child terms with annotated genes: mitotic actomyosin contractile ring (53)
